Disease: monilethrix 2
Species: Homo sapiens
Database: Alliance of Genome Resources disease annotations
Description: A hair disease that is characterized by a 'beaded' appearance of affected hairs on microscopy, caused by elliptical nodes of normal thickness alternating with narrow, dystrophic constrictions and that has material basis in heterozygous mutation in the KRT81 gene on chromosome 12q13.
Identifier: DOID:0061152
Synonyms: KRT81-related disorder; MNLIX2
Parent terms: is a monilethrix
Evidence codes: IAGP association of genotype and phenotype

Associated genes (1):
- KRT81 (keratin 81): implicated, IAGP
